Gene list: PTPRE
Species: Homo sapiens
Database: Harmonizome dataset Pathway Commons Protein-Protein Interactions
Description: protein tyrosine phosphatase, receptor type, E. The protein encoded by this gene is a member of the protein tyrosine phosphatase (PTP) family. PTPs are known to be signaling molecules that regulate a variety of cellular processes including cell growth, differentiation, mitotic cycle, and oncogenic transformation. Two alternatively spliced transcript variants of this gene have been reported, one of which encodes a receptor-type PTP that possesses a short extracellular domain, a single transmembrane region, and two tandem intracytoplasmic catalytic domains; Another one encodes a PTP that contains a distinct hydrophilic N-terminus, and thus represents a nonreceptor-type isoform of this PTP. Studies of the similar gene in mice suggested the regulatory roles of this PTP in RAS related signal transduction pathways, cytokines induced SATA signaling, as well as the activation of voltage-gated K+ channels. [provided by RefSeq, Jul 2008] (NCBI Entrez Gene Database, 5791)
Link: http://www.ncbi.nlm.nih.gov/gene/5791
Set type: interacting protein
Association: protein-protein associations from low-throughput or high-throughput protein-protein interaction data
Measurement: association by data aggregation

Genes (19):
- FYN (FYN proto-oncogene, Src family tyrosine kinase)
- GRB2 (growth factor receptor bound protein 2)
- HNF4A (hepatocyte nuclear factor 4 alpha)
- IL6 (interleukin 6)
- IL6R (interleukin 6 receptor)
- IL6ST (interleukin 6 cytokine family signal transducer)
- JAK1 (Janus kinase 1)
- KCNA5 (potassium voltage-gated channel subfamily A member 5)
- KCNB1 (potassium voltage-gated channel subfamily B member 1)
- LMO4 (LIM domain only 4)
- MAPK1 (mitogen-activated protein kinase 1)
- MAPK3 (mitogen-activated protein kinase 3)
- PDGFRB (platelet derived growth factor receptor beta)
- PTPRD (protein tyrosine phosphatase receptor type D)
- PTPRS (protein tyrosine phosphatase receptor type S)
- SRC (SRC proto-oncogene, non-receptor tyrosine kinase)
- TYK2 (tyrosine kinase 2)
- UBC (ubiquitin C)
- YES1 (YES proto-oncogene 1, Src family tyrosine kinase)
